# DUX4 (double homeobox 4)

Organism: Homo sapiens
Source: ChEA3 tissue library, brain
Content: genes co-expressed with the factor in samples of this tissue

Co-expressed genes (300):
DEFB123 RP11-690C23.4 RP11-503I22.2 KRTAP5-5 H2BC2P TRAV27 TEX14BP SLC9A3P2 RP11-432M8.8 RP11-811I15.1 AC006946.12 RP1-96H9.5 DUSP8P2 TTLL8 CACNA1S SEPHS2P1 GNAI2P2 COX4I1P2 RP6-127F18.2 RP5-849H19.2 RP3-428A13.1 RRM2P4 RP1-85D24.2 CFL1P8 OR7E115P
KRT38 RP11-373A6.1 TREML4 PRODH2 DAMA-236L13.20 RP11-959F10.4 RP11-158O16.1 RP11-29H23.7 CYLC1 MKI67P1 RNASE10 PNPLA8 TUBB8P1 RP11-752P2.2 DYNLT3P2 FOXD4L3 RP11-521C10.1 MROH2B TRMT112P6 CH17-140K24.5 CTC-507E2.2 CUEDC2 RPL21P66 RP11-616L12.4 CYP2F1
RBM17P1 MS4A4E CSNK1G1 FRS2 AMMECR1 MUC22 DYRK4 FCF1P6 CFAP91 GPR160 CIBAR2 PSMD10P2 CTAGE13P DENND10 RPL7P10 SAP25 WDR64 RASAL2 NECTIN3 MYOZ1 WFDC13 ADGRF4 CSNK2B RP11-424M22.1 FAM86FP
GPX7 FABP5P12 RP11-40C6.2 MTCYBP13 AK3P4 RPL6P5 DADB-127H9.10 TRPV3 KIR2DL4 GATA1 RP11-468N14.11 HBZP1 MYH4 RP11-445N18.3 RP13-346H10.2 ZNF683 FYN FAM168B RP11-97F8.1 VPS8 PITX2 LINC02694 JAML KLRF1 CTD-2620I22.2
RANP7 RP11-812E19.14 SLITRK3 RP11-427E4.1 CTD-2535P7.1 RPSAP45 PKMP1 GTF2H5 ZC3H11A RP11-235G24.2 SLC9A3P1 RP11-434J24.2 RP11-485B17.10 SRPK1 RP5-849L7.1 RP11-447H19.3 RP11-666A8.11 AGGF1P10 AC110615.1 CCNT2P1 ENO3 AP000436.4 CTC-512J12.6 DAGLB RPS24P12
RP4-673D20.5 FAM30B HSPE1P13 LTV1P1 AC079355.1 AC138645.2 RP11-421E17.4 RPL7P35 PLEK2 CLUHP5 SERAC1 HMGN2P31 GYPA TBC1D26 AC109638.1 REXO1L2P PTPN9 OMP FAM106C DDX43P2 RP11-834C11.12 DUX4L33 ACTG1P14 BSNDP3 CCT6P4
COX6A1P2 POTEG RP11-409K15.1 RP1-128O3.5 OLIG2 LAT2 ANKUB1 MANEA SLC7A13 EPB42 TRAIP KB-1980E6.2 C2CD4A CST9L RP11-515E23.1 GOLGA8Q RP11-481L19.2 AC006026.1 OR2G6 MTRNR2L7 RP1-296G17.3 FARSB KRT71 RP11-166J5.1 ARHGAP25
MTCO2P20 VMA22 DAD1 RP11-674I16.2 CAVIN4 ZNF70 FCMR DIS3L RP11-24B13.2 KRT8P35 EMX2 CLPS MTND1P15 LLNLF-187D8.1 RPL9P31 CTB-95D12.1 CCT2 ST7 MIS18BP1 TPTE2P3 CDH16 CNN3 RPL7P2 CYP3A43 KIF2B
SERPINA13P RP11-386I23.1 MRFAP1L1 AC243945.1 CYP3A4 PPIAP6 C12orf56 PAXIP1 EIF6 LRRIQ1 RPSAP12 RNF135 MT1HL1 COX6C FAM106A SPTA1 ZNF844 DAP3P2 XRCC6P1 TMSB10P1 RP11-1023L17.1 RBM17P2 AC092155.1 TAL1 AC016142.1
AC104981.1 AL133335.1 RUFY2 ICE1 GAPDHP55 NT5C1A REPS1 NATD1 NUTF2 EXOSC4 KLHL40 RP11-204M4.2 KCTD3 RP11-797J4.1 SLC66A1 RP11-26H16.1 TERF1P2 KCNK10 GALNT6 CELF6 CERKL SLAMF7 FAM216A RP11-417L14.1 ANKRD36BP1
SKINT1L AC002069.5 CHKA TSPYL6 MTND2P4 NPR2 AC109829.2 AL137860.1 RP11-355I22.8 ARHGAP17 SF3A3P2 DIPK1C HNRNPA1P3 WDR35 DNAH3 ACTBP8 CEPT1 TUBAP1 RP11-89K11.1 UCP2 RP11-762H8.2 RP11-178D12.2 CTD-2339M3.1 SIM1 ZNF321P
FABP5P7 TNFRSF17 NMUR1 TCF21 NHLRC3 RP5-1022E24.6 RP11-44N12.4 CFAP221 ZMYND12 FRMD1 TTC39DP AKR1D1 HMGB3P4 ACTL10 BZW2 ACOT11 RP11-386M24.5 ATAD2B CYP4F12 PSD4 TUBBP9 SCB-64M4.1 NFE2L3P1 ZNF551 TEX47
